DIPHENHYDRAMINE
Homo sapiens, DGIdb

Targets (7):
- CYP1A2 (cytochrome P450 family 1 subfamily A member 2): DTC
- CYP2C19 (cytochrome P450 family 2 subfamily C member 19): DTC
- CYP2C9 (cytochrome P450 family 2 subfamily C member 9): DTC
- CYP2D6 (cytochrome P450 family 2 subfamily D member 6 (gene/pseudogene)): DTC
- CYP3A4 (cytochrome P450 family 3 subfamily A member 4): DTC
- HNMT (histamine N-methyltransferase): TTD
- HRH1 (histamine receptor H1): inhibitor; GuideToPharmacology, TEND, TTD, TdgClinicalTrial
